# hsa-miR-378c

Organism: Homo sapiens
Source: Harmonizome dataset TargetScan Predicted Nonconserved microRNA Targets
Set type: microRNA
Association: target gene-microRNA associations predicted using nonconserved miRNA seed sequences
Measurement: association by computational motif search

Genes (373):
VPS53, DMRT1, GZMB, KDSR, YAF2, CCR7, TMEM245, C4orf46, ELAC1, KBTBD7, ZFPM2, RP1L1, GPN1, PRR20E, PRR20C, PRR20B, CCNP, NCAPG, ARFGAP3, PRR20D, SPATA3, RPN2, CNNM4, SDAD1, TRIAP1,
PRR20A, EPB41L3, PTGES3, UTY, RBM12, CHAMP1, ESYT3, TRAF6, AGK, PLCXD2, PROK2, AKAP19, RBBP9, COL6A2, SOST, CRLS1, KRT74, KCNIP1, PIK3CG, PSMA1, AFF1, MPP3, NEUROD4, KRT24, GABRG2,
CHST2, SLC7A6, ADCY2, IL33, RAB6D, PGLYRP4, PCSK6, NUAK2, ACSF3, GPR156, NEK1, PRR23C, CTTNBP2, SLC44A5, ZNF510, MUCL3, IP6K3, CDAN1, TSHR, PRDM7, LY6K, WFDC12, SLC25A6, SHE, WDR31,
CELSR3, KIR2DS3, POLR2L, SGCZ, ZNF557, CD180, MATCAP1, DHX36, CPD, MMP8, LETM1, KIR2DS5, RSPH1, NDP, SLC7A6OS, NMNAT1, PSMC2, DCTPP1, LIPG, NCAN, CCDC125, WDR64, NKX3-1, DHX58, ESRP2,
TLE2, PRKCH, LRP2, ABCF2, ZFP36L2, RASAL1, IPO4, PEBP1, LIX1, MSI2, VWA1, OAS3, ZNF599, MTAP, CHP2, LCE1C, PDE6G, JADE3, FCGR1A, TRAF5, VSIG1, SLC9A8, LINC02914, RAPGEF6, CHRNA10,
EEIG1, CDC42BPA, PKD1L2, ZC3H7B, TUBGCP5, LPCAT4, CNTN5, PI4K2A, EMB, RAB6A, SLC20A2, STON1-GTF2A1L, JMJD8, CYP8B1, COMMD10, FOXQ1, VXN, HM13, SRP19, TWF1, NCBP2, WDFY3, CAMKV, AQP8, PHF7,
GTF2A1L, UBQLN4, CCDC117, TBC1D24, RNF213, RAMP1, FSIP1, RAB10, PTPRT, PLCB1, ZDHHC12, OLIG1, SIRPB1, PRPSAP2, COX15, SPDYE5, MSH3, CYP7B1, CERS3, ERAP1, APOBEC2, CACNG8, IRGQ, GAB3, SCML1,
RBX1, ANP32E, TBC1D12, TMPRSS13, UHRF1, PRDM9, CCDC174, PEF1, DNAJB5, ATXN7L3B, NUP58, CDIP1, ACOT13, ALPG, FBXO40, ARL10, MAOA, SEPSECS, ACP1, GPR180, IL17RD, SLC45A2, EML6, RIMS4, DNAJC18,
SSPN, C10orf88, AGTPBP1, GET1, EXOC2, PDXP, ALDH3A2, SLC6A1, KMT5B, ZNF821, PIM2, DCK, HOXB4, GNA13, CTNNA1, ZNF134, TYMSOS, STAM2, HOOK3, CIPC, GEMIN7, GUCA1A, TRDMT1, NRL, GOLPH3L,
RNF125, LINC02908, LINC01205, GRM6, SMIM5, NAPG, HNRNPLL, VPS35, PALS2, TYW3, DSCAM, DPY19L4, PTPN11, DTYMK, USP6NL, ARHGEF37, TSPYL4, SASH3, SLC25A13, PURB, RANBP6, CAPRIN2, GSPT2, CRIPTO, SLC2A1,
TAF9B, RIC1, PHF2, SYNPO2, ZNF705D, UBL4A, TAGAP, RNF150, ZNF623, LRCH3, CCDC102A, MBNL2, SRGAP2, ZNF595, NEK4, GFPT2, BORCS5, LEPR, FLT1, NDFIP2, CRACDL, PARP12, PRDM11, AKAP11, GYS1,
SPPL2B, ITPRIPL2, ZNF248, IQSEC1, DIPK2B, CC2D2B, KLK4, KRTAP4-12, DAZAP2, FAABTP, RIPPLY1, MSR1, POMT2, EPM2A, SINHCAF, OR6A2, TOR1AIP2, TACC1, DMXL2, INTS6, GPT2, ANKRD13C, ADORA1, NOX4, AHCTF1,
RFXAP, SLC26A5, ADAMDEC1, S1PR1, GLIS3, PSMA5, BAALC, RAPGEF3, DNAJC6, RLIG1, CISH, HIPK3, C4orf33, PLAG1, MOB3B, FAM241B, APOC2, CAMK1G, LPCAT2, ARID5B, EDEM1, TRIB2, KCNN3, ZNF189, ENOSF1,
DDO, ACSS2, TTR, CYGB, HTR3C, GPCPD1, ANK3, NELL1, IGFBP4, RAPGEF5, BOLA1, ICE2, SERINC1, POLR2C, PAK3, TOMM20L, MAPK9, ARAP2, ADAR, ZNF674, PAFAH1B1, TINF2, TRIM66, PDCD6IP, SIN3B,
LYSET, B3GAT1, AK9, STK35, PAICS, TRIM44, ZHX1, NECAP2, TUFM, CCDC121, QKI, WSB2, ZNF317, GPNMB, CCDC3, DEDD, PITPNA, TNFRSF10D, OR7D2, NT5DC1, VANGL1, ZNF705A, GLDN

Link: http://www.targetscan.org/cgi-bin/targetscan/vert_70/targetscan.cgi?mirg=hsa-miR-378c
